glycoprotein catabolic process
Dictyostelium discoideum, Gene Ontology annotations

The chemical reactions and pathways resulting in the breakdown of a glycoprotein, a protein that contains covalently bound glycose (i.e. monosaccharide) residues; the glycose occurs most commonly as oligosaccharide or fairly small polysaccharide but occasionally as monosaccharide.

Identifier: GO:0006516
Synonyms: glycoprotein breakdown; glycoprotein catabolism; glycoprotein degradation
Parent terms: is a glycoprotein metabolic process; is a protein catabolic process; is a carbohydrate derivative catabolic process
Child terms with annotated genes: proteoglycan catabolic process (2); ubiquitin-dependent glycoprotein ERAD pathway (1)
Aspect: biological process
Evidence codes: IBA biological aspect of ancestor

Genes annotated directly (2):
- DDB_G0268168 (hypothetical protein): involved in, IBA
- DDB_G0275917 (hypothetical protein): involved in, IBA

Further genes annotated to more specific terms (3):
DDB_G0277051, DDB_G0270192, DDB_G0286315
